GO term: chemokine receptor activity
Species: Rattus norvegicus
Database: Gene Ontology annotations
Description: Combining with a chemokine, and transmitting the signal from one side of the membrane to the other to initiate a change in cell activity. Chemokines are a family of small chemotactic cytokines; their name is derived from their ability to induce directed chemotaxis in nearby responsive cells. All chemokines possess a number of conserved cysteine residues involved in intramolecular disulfide bond formation. Some chemokines are considered pro-inflammatory and can be induced during an immune response to recruit cells of the immune system to a site of infection, while others are considered homeostatic and are involved in controlling the migration of cells during normal processes of tissue maintenance or development. Chemokines are found in all vertebrates, some viruses and some bacteria.
Identifier: GO:0004950
Parent terms: is a G protein-coupled chemoattractant receptor activity; is a cytokine receptor activity
Child terms with annotated genes: C-C chemokine receptor activity (24); C-X-C chemokine receptor activity (9); C-X3-C chemokine receptor activity (1)
Aspect: molecular function
Evidence codes: IBA biological aspect of ancestor; IEA electronic annotation; IMP mutant phenotype; ISO sequence orthology; TAS traceable author statement

Genes annotated directly (5):
- Ackr1 (atypical chemokine receptor 1 (Duffy blood group)): enables, IBA
- Cx3cr1 (C-X3-C motif chemokine receptor 1): enables, IMP (occurs in microglial cell; part of cell chemotaxis) PMID:10415068
- Cxcr2 (C-X-C motif chemokine receptor 2): enables, ISO
- Gpr35 (G protein-coupled receptor 35): enables, ISO
- Ccr3 (C-C motif chemokine receptor 3): enables, TAS PMID:12004163; IEA

Genes annotated directly: enables, IEA (13):
Ccr1l1, Ccr2, Ccr4, Ccr5, Ccr6, Ccr7, Ccr8, Ccr9, Ccrl2, Cxcr3, Cxcr4, Cxcr6, Xcr1

Genes annotated directly: enables, IEA; ISO (4):
- Ackr4 (atypical chemokine receptor 4)
- Ackr2 (atypical chemokine receptor 2)
- Ccr1 (C-C motif chemokine receptor 1)
- Ccr10 (C-C motif chemokine receptor 10)

Further genes annotated to more specific terms (8):
- Ackr3 (atypical chemokine receptor 3)
- Cxcr1 (C-X-C motif chemokine receptor 1)
- Cxcr5 (C-X-C motif chemokine receptor 5)
- Gpr25 (G protein-coupled receptor 25)
- Gpr75 (G protein-coupled receptor 75)
- Mas1 (MAS1 proto-oncogene, G protein-coupled receptor)
- Mrgprx1 (MAS related GPR family member X1)
- Mrgprx2 (MAS related GPR family member X2)
